vestibular system
Homo sapiens, TISSUES (Jensen lab), knowledge channel; confidence from 1 to 5

The organ of the inner ear containing several three semicircular ducts at right angles to one another, helps keep the body balanced.

Identifier: BTO:0003381
Parent terms: part of vestibular labyrinth
Child terms with annotated genes: cochlea (5)
Aspect: BrendaTissueOBO

Genes annotated directly: confidence 4, UniProtKB-RC (5):
COCH, GSDME, KCTD12, OTOR, SLC26A5
